WHIM syndrome 1
Homo sapiens, Rat Genome Database disease ontology annotations

An immunodeficiency disease that is characterized by neutropenia, hypogammaglobulinemia, and extensive human papillomavirus infection and that has material basis in heterozygous mutation in the CXCR4 gene on chromosome 2q22.

Identifier: DOID:0060591
Synonyms: CXCR4-RELATED CONDITION; warts, hypogammaglobulinemia, infections, and myelokathexis syndrome 1; WHIMS1
Parent terms: is a autosomal dominant disease; is a skin papilloma; is a WHIM Syndrome
Evidence codes: EXP inferred from experiment; IAGP association of genotype and phenotype; ISS sequence or structural similarity

Genes annotated directly (1):
- CXCR4 (C-X-C motif chemokine receptor 4): EXP from CTD PMID:23734232; IAGP from ClinVar; IAGP from OMIM; 9 more
